Transcription factor: FOXO3 (forkhead box O3)
Species: Homo sapiens
Database: ChEA3 tissue library, adipose
Content: genes co-expressed with the factor in samples of this tissue

Co-expressed genes (300):
USP53, ARID5B, WDFY3, SNX29, FMN1, LAMA2, MED13L, ZHX3, PIK3R1, ZBTB16, AFF4, IGF1R, FAT4, CHD6, CEP350, RBMS1P1, RNF217, FKBP5, RP11-254B13.4, MAML2, CLASP1, CBLB, PTPRG, RLIMP1, DSE,
ERRFI1, FNDC3B, HIVEP1, ARHGAP26, VPS13D, NF1, ROCK2, UBR4, NCOA7, DDI1, RP1-76C18.1, ZC3H12C, JMJD1C, ZFAND5, DUSP1, NCOA3, MTR, RAPH1, HERC2, TRRAP, TUT7, MESTP1, SMCR8, UBXN7, VPS13B,
MYCBP2, SVEP1, GS1-115G20.2, LPP, PDSS1P1, PRDX3P4, FOSL2, CPLANE1, SPEN, ZNF407, MACF1, FOXO1, PEAK1, SPIDR, SMG1P4, AKAP9, TUT4, HECTD4, GOLGB1, RP3-340B19.5, ASH1L, ALMS1, ZNF81, ERC1, KMT2C,
IL1R1, AFF1, REV3L, RP11-274B21.1, MAP1B, GIGYF2, CCDC6, RANBP2, RELL1, KDM5A, WDFY2, TCF3P1, SYNE2, RNF213, EP300, RP11-315D13.1, LOC100421166, IGF2R, ZNF217, ZBTB43, AKAP13, CAP2P1, DLG5, RP11-380G5.3, HDAC4,
ZNF609, BNC2, MED13, ATP11A, NAV2, TFPI, BDP1, CSNK1G2P1, TP53BP2, SEC24B, OTULIN, ABCA6, CNKSR3, PCNT, NIPBL, RP11-351O1.4, SSH2, GAB1, AHCTF1, ERCC6, HELZ, HUWE1, HIPK2, OTUD4, BRD7P4,
TRPM7, USP9X, PHF3, MARK2P8, SAMHD1, ZNF516, AC003080.4, ZNF264, SLMAP, H6PD, ABAT, CREBBP, SLED1, RAD17P2, USP37, SCAF8, ZBED6, AC016549.1, DNAH11, LATS2, GFRA1, RPL12P24, ZNF236, SMG1, AGO3,
ARFGEF1, KAT6A, STARD13, ABI2, GCNT7, TMEM236, ARHGAP5, ANKRD17, GAPDHP59, ERCC6L2, BOD1L1, BIRC6, CCDC169, AHR, SBF2, KIF1B, PNRC1, AK3P5, FAM193A, ATP5PDP4, PTPN14, DST, AC002366.3, PHF20, MLH3,
ETF1P2, CCDC144BP, FGD4, FNDC3A, XRN1, TMEM14EP, PARD3B, BPTF, EGFR, AASS, USF3, WNK1, KMT2A, HSPD1P11, TPR, TLDC2, EXOC8, RP11-484L7.2, IRAK3, AC003989.4, RSF1, HIVEP2, MERTK, TCAF2, SOD2,
ZFHX4, CREB3L2, RPL6P12, ICE1, KIAA0825, DLG2, CDC42BPA, GLI3, SSBP2, USP34, RPS20P22, FCRL5, CAMSAP2, SEC14L5, ZNF480, ZDBF2, ZBTB38, CCDC141, NUP153, CYP4Z2P, NPAT, RP11-611O2.6, TMOD2, ACKR2, RP11-397P13.6,
PIAS1, SMG1P3, NOTCH2, ZBTB34, ATAD2B, ELL2, NCOR1, SETX, CHD9, CFL1P1, MBD5, CBFA2T2, SH3PXD2B, CHP2, CDK4P1, NRIP1, PIK3C2A, TREH, HIPK3, DGKH, RP11-9J18.1, AMELX, SPECC1L, UBR5, RPS16P5,
NCOA2, VGLL3, ITPR1, MDN1, PARP4, ZNF292, RP11-568G11.4, PLEKHA5, BORCS5, EPG5, INPP4B, BRD10, RP11-216N14.7, CRYBG3, KLF9, SUMO2P8, AC073052.1, UBE2CP1, ZSCAN25, ZNF484, BRAF, NID1, PSMD10P1, PXYLP1, KCNJ14,
NRDE2, OMG, N4BP2, ZKSCAN1, RP11-182I10.2, ALG11, TAS2R64P, RLF, ZFYVE26, BRWD3, AC018463.4, LAMC1, RDH16, KAT6B, CNOT1, FBXL2, ILF2P1, AC096921.2, TAF4B, QRSL1P3, RIF1, ZNF442, CHD1, SFT2D2, ZNF587
